# Robinow syndrome

Organism: Rattus norvegicus
Source: Alliance of Genome Resources disease annotations
Evidence codes: IEA electronic annotation

A syndrome characterized by mild to moderate short stature due to growth delays after birth, distinctive craniofacial abnormalities, skeletal malformations and genital abnormalities.

Associated genes (2):
- Dnaaf4 (dynein axonemal assembly factor 4): implicated via orthology, IEA based on Dnaaf4 (Mmu)
- Wnt5a (Wnt family member 5A): implicated via orthology, IEA based on Wnt5a (Mmu)

Further genes annotated to more specific terms (5):
Dvl1, Dvl3, Nxn, Prickle1, Ror2

Identifier: DOID:0060254
Synonyms: acral dysostosis with facial and genital abnormalities; autosomal dominant Robinow syndrome; fetal face syndrome; mesomelic dwarfism-small genitalia syndrome; Robinow dwarfism; Robinow-Silverman-Smith syndrome
Parent terms: is a autosomal genetic disease; is a syndrome; is a Urogenital Abnormalities; is a Congenital Limb Deformities; is a Dwarfism; is a Craniofacial Abnormalities
Child terms with annotated genes: autosomal recessive Robinow syndrome (2); autosomal dominant Robinow syndrome 2 (1); autosomal dominant Robinow syndrome 1 (1); autosomal dominant Robinow syndrome 3 (1); autosomal recessive Robinow syndrome 2 (1)
